ZNF763 human tf ARCHS4 coexpression
Homo sapiens, Enrichr library ARCHS4 TFs Coexp

Set type: genes whose expression correlates most with the named gene across public RNA-seq samples
Resource: http://amp.pharm.mssm.edu/archs4

Genes (299):
ABCD4, AC005086.2, AC007559.1, AC008565.1, AC019109.1, AC068044.1, AC073052.1, AC073065.3, AC073310.4, AC092933.4, AC105339.1, AC109486.1, AC110926.4, AC129778.2, AC144530.1, AC156455.2, ADAMTSL3, ADGRD2, AL049794.1, AL354828.1, AL354828.2, AL356289.1, AL365202.1, ALDH7A1P1, ALPK1,
AMD1P4, ANAPC13, ANKRD31, AP006285.1, AP006285.2, ASB18, ASB3, BCL2L14, BP-21201H5.1, BTF3L4P1, C15orf40, C1orf167, C2orf68, C2orf92, CA5A, CABP4, CADM1, CARD14, CASP6, CCDC30, CCL28, CD200, CDH10, CDK10, CDKL3,
CFAP221, CFAP74, CFAP97D1, CGAS, CHN2, CINP, CLCC1, CNR1, CROCCP3, CTB-134H23.3, CTC-539A10.7, CTD-2521M24.4, CTD-3006G17.2, DCC, DCDC1, DDAH2, DFFB, DMBT1L1, DNAH10OS, DOCK8-AS1, DYDC1, EDRF1, EEF1GP7, EID2B, EIF1B,
EIF3EP2, ELOCP33, ENPP7P12, EPB41L4A, ERCC4, EXD1, F2RL3, FAAP24, FAM133CP, FAM161A, FAM197Y6, FAM227A, FAM228B, FAM9B, FBXW10, FER1L5, FEZF1, FFAR4, FGF18, FGF22, FLJ42102, FNBP1P1, FOXL2NB, FRG1HP, GALNT4,
GATA2, GGNBP1, GNG4, GNRHR2, GRAMD4P3, GSG1, GTF2IP7, GTPBP10, GUSBP2, GUSBP3, GUSBP6, GYG2P1, HCAR1, HERC2P5, HERC2P8, HINFP, HMGB3P24, HMGN2P46, HNRNPA1P5, HSP90AB7P, HTN3, IFT38, IFT56, INGX, ISLR2,
IZUMO2, KB-1980E6.2, KCTD19, KIAA1958, KIF6, KIFAP3, KIR3DX1, LA16C-431H6.6, LDHAL6A, LPAL2, LRRC36, LRRC49, MAB21L3, MAGI2, MARCHF6, MATCAP2, METTL2B, MLLT11, MOCS3, MORN3, MORN4, MOV10L1, MRPS17P1, MTND2P12, MYCBPAP,
MYO3B, NDE1P2, NDUFAF6, NIFKP4, NKAPD1, NLRP12, NRG4, NUGGC, OAZ2, P3H4, PABIR3, PAN3, PATE2, PCDH20, PCDHA14, PCDHA7, PCDHA9, PCDHB2, PCDHB9, PCDHGA6, PDCD6IPP2, PGBD4, PIGP, PKD1L2, PKDREJ,
PLA2G4C, PNPLA1, POLN, PRLHR, PRR19, PSMA2P2, PSMD10P2, PTGES3L, RIC3, RIMS2, RNF170, RP1-101G11.2, RP11-1016B18.1, RP11-1029F8.1, RP11-114M5.1, RP11-124L9.1, RP11-144O23.22, RP11-226E21.4, RP11-229P13.2, RP11-288E14.2, RP11-2I17.1, RP11-304C12.4, RP11-307A17.2, RP11-318G8.2, RP11-333E13.4,
RP11-397E7.1, RP11-436M15.1, RP11-44F14.1, RP11-455G16.1, RP11-457M11.6, RP11-534L20.4, RP11-551L14.4, RP11-583F2.1, RP11-586D19.1, RP11-617J18.1, RP11-74M13.4, RP11-78F17.3, RP11-793H13.10, RP11-79D8.2, RP11-809N15.3, RP13-198D9.4, RP3-449O17.1, RP4-614C10.1, RP5-1000K24.2, RP9P, RPL29P30, RPS15AP5, RPS20P22, RPS27P25, RPS6P12,
RPS6P7, RSU1P2, RUFY2, SCGB2B2, SERF1A, SERP2, SETDB2, SH2D6, SLC26A8, SLC2A11, SLC35E2A, SLC35G5, SLC71A3P, SNAPC3, SPATA31A7, SPDYE11, SPDYE9, SPINK9, SPIRE2, SPMIP5, SPP2, SRP14, ST7L, ST8SIA4, STKLD1,
STMND1, SUPT20H, SWSAP1, SYNJ2BP, TAS2R15P, TCEANC2, TIPE3, TIRAP, TMEM105, TMEM116, TMEM213, TMPRSS11BNL, TMSB15B, TPTE2P2, TUBA1A, UBE2E3, UGT2A1, UQCC3, USHBP1, USP8, USP9YP3, VAX1, WASHC2EP, ZBTB8B, ZFP14,
ZNF154, ZNF273, ZNF292, ZNF300, ZNF33B, ZNF382, ZNF415P1, ZNF418, ZNF429, ZNF605, ZNF620, ZNF626, ZNF66, ZNF667, ZNF713, ZNF716, ZNF738, ZNF774, ZNF789, ZNF829, ZNF839, ZNF891, ZNF99, ZPR1P1
